# SUDHL5

Organism: Homo sapiens
Source: Harmonizome dataset CCLE Cell Line Gene Mutation Profiles
Set type: cell line
Association: gene-cell line associations by mutation of gene in cell line
Measurement: gene mutation by hybrid capture sequencing

Genes (95):
- ACACA (acetyl-CoA carboxylase alpha)
- ADAM17 (ADAM metallopeptidase domain 17)
- ADAM28 (ADAM metallopeptidase domain 28)
- ADGRG4 (adhesion G protein-coupled receptor G4)
- AKAP12 (A-kinase anchoring protein 12)
- ALPK2 (alpha kinase 2)
- ARFGEF1 (ARF guanine nucleotide exchange factor 1)
- ARID1A (AT-rich interaction domain 1A)
- BIRC3 (baculoviral IAP repeat containing 3)
- BMP4 (bone morphogenetic protein 4)
- CACNB2 (calcium voltage-gated channel auxiliary subunit beta 2)
- CAMK4 (calcium/calmodulin dependent protein kinase IV)
- CASP1 (caspase 1)
- CDK11B (cyclin dependent kinase 11B)
- CNTRL (centriolin)
- CSNK1A1 (casein kinase 1 alpha 1)
- DBF4 (DBF4-CDC7 kinase regulatory subunit)
- DNMT3B (DNA methyltransferase 3 beta)
- DST (dystonin)
- EIF4A1 (eukaryotic translation initiation factor 4A1)
- EP300 (EP300 lysine acetyltransferase)
- EXT1 (exostosin glycosyltransferase 1)
- F8 (coagulation factor VIII)
- FANCA (FA complementation group A)
- FGFR3 (fibroblast growth factor receptor 3)
- FLI1 (Fli-1 proto-oncogene, ETS transcription factor)
- FN1 (fibronectin 1)
- FOXO1 (forkhead box O1)
- FZD1 (frizzled class receptor 1)
- GNAS (GNAS complex locus)
- GRIA3 (glutamate ionotropic receptor AMPA type subunit 3)
- HIF1A (hypoxia inducible factor 1 subunit alpha)
- HNF1A (HNF1 homeobox A)
- IGF1R (insulin like growth factor 1 receptor)
- IL21R (interleukin 21 receptor)
- ILK (integrin linked kinase)
- JARID2 (jumonji and AT-rich interaction domain containing 2)
- KAT6B (lysine acetyltransferase 6B)
- KLK7 (kallikrein related peptidase 7)
- LATS2 (large tumor suppressor kinase 2)
- LDHA (lactate dehydrogenase A)
- MAF (MAF bZIP transcription factor)
- MAML3 (mastermind like transcriptional coactivator 3)
- MAP2K1 (mitogen-activated protein kinase kinase 1)
- MAP3K1 (mitogen-activated protein kinase kinase kinase 1)
- MAP3K10 (mitogen-activated protein kinase kinase kinase 10)
- MAP3K14 (mitogen-activated protein kinase kinase kinase 14)
- MAP3K4 (mitogen-activated protein kinase kinase kinase 4)
- MAPK4 (mitogen-activated protein kinase 4)
- MAPKAPK3 (MAPK activated protein kinase 3)
- MCL1 (MCL1 apoptosis regulator, BCL2 family member)
- MECOM (MDS1 and EVI1 complex locus)
- MIEN1 (migration and invasion enhancer 1)
- MSH3 (mutS homolog 3)
- MYC (MYC proto-oncogene, bHLH transcription factor)
- MYLK (myosin light chain kinase)
- NCAM1 (neural cell adhesion molecule 1)
- NCAPD3 (non-SMC condensin II complex subunit D3)
- NEK3 (NIMA related kinase 3)
- NFATC1 (nuclear factor of activated T cells 1)
- NFIA (nuclear factor I A)
- NLRP3 (NLR family pyrin domain containing 3)
- NPM1 (nucleophosmin 1)
- NR1H2 (nuclear receptor subfamily 1 group H member 2)
- PASK (PAS domain containing serine/threonine kinase)
- PAX3 (paired box 3)
- PDE4DIP (phosphodiesterase 4D interacting protein)
- PDIK1L (PDLIM1 interacting kinase 1 like)
- PMAIP1 (phorbol-12-myristate-13-acetate-induced protein 1)
- PML (PML nuclear body scaffold)
- PMS1 (PMS1 homolog 1, mismatch repair system component)
- PRKAA2 (protein kinase AMP-activated catalytic subunit alpha 2)
- PRKDC (protein kinase, DNA-activated, catalytic subunit)
- PTEN (phosphatase and tensin homolog)
- RECQL4 (RecQ like helicase 4)
- RPGRIP1 (RPGR interacting protein 1)
- RPS6KA5 (ribosomal protein S6 kinase A5)
- SLC6A8 (solute carrier family 6 member 8)
- STK31 (serine/threonine kinase 31)
- STYK1 (STY kinase 1)
- TMEM123 (transmembrane protein 123)
- TOE1 (target of EGR1, exonuclease)
- TOP2B (DNA topoisomerase II beta)
- TP63 (tumor protein p63)
- TRAF2 (TNF receptor associated factor 2)
- TRAF6 (TNF receptor associated factor 6)
- TRIB1 (tribbles pseudokinase 1)
- TRIM33 (tripartite motif containing 33)
- TTBK1 (tau tubulin kinase 1)
- TTN (titin)
- ULK2 (unc-51 like autophagy activating kinase 2)
- VEGFC (vascular endothelial growth factor C)
- WDHD1 (WD repeat and HMG-box DNA binding protein 1)
- WNK1 (WNK lysine deficient protein kinase 1)
- ZNF423 (zinc finger protein 423)
